GO term: conditioned place preference
Species: Mus musculus
Database: Gene Ontology annotations
Description: The associative learning process by which an animal learns and remembers an association between a neutral, unchanging environment and a putatively rewarding, internal state produced by a xenobiotic or drug.
Identifier: GO:1990708
Parent terms: is a associative learning
Aspect: biological process
Evidence codes: IEA electronic annotation; IMP mutant phenotype; ISO sequence orthology

Genes annotated directly (3):
- Slc1a1 (solute carrier family 1 (neuronal/epithelial high affinity glutamate transporter, system Xag), member 1): involved in, IMP PMID:28049029
- Csmd1 (CUB and Sushi multiple domains 1): acts upstream of or within, IMP PMID:26171607
- Sigmar1 (sigma non-opioid intracellular receptor 1): involved in, IEA

Genes annotated directly: involved in, ISO; IEA (5):
- Cartpt (CART prepropeptide)
- Ntsr1 (neurotensin receptor 1)
- Oprk1 (opioid receptor, kappa 1)
- Slc6a4 (solute carrier family 6 (neurotransmitter transporter, serotonin), member 4)
- Tacr3 (tachykinin receptor 3)

Genes annotated directly: involved in, ISO (7):
- Oprl1 (opioid receptor-like 1)
- Srcin1 (SRC kinase signaling inhibitor 1)
- Grm5 (glutamate receptor, metabotropic 5)
- Gria1 (glutamate receptor, ionotropic, AMPA1 (alpha 1))
- Bdnf (brain derived neurotrophic factor)
- Gria2 (glutamate receptor, ionotropic, AMPA2 (alpha 2))
- Gsk3b (glycogen synthase kinase 3 beta)
